Organism: Rattus norvegicus
Source: Alliance of Genome Resources disease annotations
Evidence codes: IEA electronic annotation

Associated genes (1):
- Cblb (Cbl proto-oncogene B): implicated via orthology, IEA based on CBLB (Hsa)

Disease: infantile onset multisystem autoimmune disease 3
An infantile onset multisystem autoimmune disease characterized by the onset of various systemic autoimmune manifestations in the first months or years of life that has material basis in homozygous mutation in the CBLB gene on chromosome 3q13.
Identifier: DOID:0061162
Synonyms: ADMIO3; CBLB deficiency
Parent terms: is a autosomal recessive disease; is a infantile onset multisystem autoimmune disease
